# BNIP2

Organism: Homo sapiens
Source: miEAA, NPInter precursor

microRNAs (9):
hsa-mir-137 hsa-mir-148a hsa-mir-148b hsa-mir-181c hsa-mir-181d hsa-mir-194-2 hsa-mir-411 hsa-mir-448 hsa-mir-6838
